Organism: Mus musculus
Source: Gene Ontology annotations
Aspect: cellular component
Evidence codes: IDA direct assay; IGI genetic interaction; ISO sequence orthology

Genes annotated directly (3):
- P2ry12 (purinergic receptor P2Y, G-protein coupled 12): located in, IGI with Cx3cr1 (part of microglial cell; part of visual cortex) PMID:26948129
- Atp1b2 (ATPase, Na+/K+ transporting, beta 2 polypeptide): located in, IDA (part of astrocyte; part of brain) PMID:28373281
- Nradd (neurotrophin receptor associated death domain): located in, ISO

Further genes annotated to more specific terms (38):
Slc6a2, Atp2b1, Kcne3, Kcnb1, Reg1, Il6ra, Slc4a8, Cd22, Thy1, Kcnj6, Aqp1, Adrb2, Kcnc1, Dab2ip, Piezo2, Gabra6, Kcna2, Cx3cr1, Kcnb2, Unc5a, Mrgpra3, Adcy8, Kcnc2, Flrt1, Kcnc4,
Rgs8, Il6st, Kcnc3, Ngfr, Gabra5, Tacr3, Kcnd2, Cadm2, Gria1, Hpca, Amigo1, Insr, Atp2b2

GO term: cell body membrane
The plasma membrane of a cell that bears surface projections such as axons, dendrites, cilia, or flagella, excluding the plasma membrane on cell projections.
Identifier: GO:0044298
Synonyms: cell soma membrane
Parent terms: is a cellular anatomical structure; part of plasma membrane; part of cell body
Child terms with annotated genes: neuronal cell body membrane (38)
